Disease: eye disease
Species: Homo sapiens
Database: Rat Genome Database disease ontology annotations
Description: An eye and adnexa disease that is located in the eye.
Identifier: DOID:5614
Synonyms: eye diseases; eye disorder
Parent terms: is a sensory system disease
Child terms with annotated genes: Cogan syndrome (2); agenesis of corpus callosum, cardiac, ocular, and genital syndrome (1); corneal disease (237); leprosy (35); amblyopia (49); microphthalmia (116); lens disease (251); scleral disease (3); globe disease (7); ocular motility disease (603); visual pathway disease (167); lacrimal apparatus disease (122); blindness (109); Marfan syndrome (100); glaucoma (186); optic nerve disease (491); pupil disease (25); uveal disease (1056); conjunctival disease (68); eyelid disease (301); retinal disease (874); ocular hypotension (1); fundus dystrophy (443); Vision Disorders (318); eye adnexa disease (162); Eye Manifestations (11); Ocular Neovascularization (67); Hereditary Eye Diseases (639); NEURODEVELOPMENTAL, JAW, EYE, AND DIGITAL SYNDROME (1); Asthenopia (1); NEURODEVELOPMENTAL DISORDER WITH VISUAL DEFECTS AND BRAIN ANOMALIES (2); Eye Neoplasms (857); Neuromuscular Oculoauditory Syndrome (2); Eye Hemorrhage (7); Eye Injuries (12); MORM Syndrome (1); Encephalocraniocutaneous Lipomatosis (1); Cerebellar, Ocular, Craniofacial, and Genital Syndrome (1); Eye Infections (60); Eye Abnormalities (378); ocular hypertension (202); orbital disease (162); scotoma (6); vitreous disease (29); toxocariasis (3); eye degenerative disease (594); refractive error (933)
Further genes annotated only to more specific terms: 3392
Evidence codes: EXP inferred from experiment; IAGP association of genotype and phenotype; IEP expression pattern; ISO sequence orthology

Genes annotated directly (13):
- C9orf72 (C9orf72-SMCR8 complex subunit): EXP from CTD PMID:33661518
- COL2A1 (collagen type II alpha 1 chain): IAGP PMID:19430638
- F2 (coagulation factor II, thrombin): IAGP PMID:15077257
- IL18 (interleukin 18): susceptibility, IAGP PMID:16273766
- IL1B (interleukin 1 beta): IAGP PMID:26654556
- MTHFR (methylenetetrahydrofolate reductase): susceptibility, IAGP PMID:16299146
- NAT2 (N-acetyltransferase 2): ISO PMID:17487534
- POMC (proopiomelanocortin): EXP from CTD PMID:4340068
- RPGRIP1L (RPGRIP1 like): EXP from CTD PMID:17558407
- TLR2 (toll like receptor 2): IEP PMID:16146574
- TLR3 (toll like receptor 3): IEP PMID:16146574
- TLR4 (toll like receptor 4): IEP PMID:16146574
- TNF (tumor necrosis factor): disease progression, IEP PMID:12186498
